Organism: Mus musculus
Source: miEAA, NPInter mature

microRNAs (4):
mmu-miR-129-2-3p, mmu-miR-326-3p, mmu-miR-330-5p, mmu-miR-7239-3p

microRNA set: NONMMUG036684
